Pathway: PID_ECADHERIN_NASCENT_AJ_PATHWAY
Species: Rattus norvegicus
Database: MSigDB C2, Enrichment Map gene sets
Note: members projected from human orthologs

Genes (34):
Csnk2a2, Rap1b, Jup, Cdh1, Ctnnd1, Arf6, Src, Tjp1, Crk, Vav2, Wasf2, Afdn, Ap1m1, Ctnna1, Enah, Csnk2b, Tiam1, Abi1, Csnk2a1, Dlg1, Ctnnb1, Pik3r1, Akt1, Pip5k1c, Rhoa,
Nme1, Rac1, Cttn, Klhl20, Itgb7, Ccnd1, Iqgap1, Nckap1, Rap1a
